Organism: Arabidopsis thaliana
Source: Gene Ontology annotations
Aspect: biological process
Evidence codes: IBA biological aspect of ancestor; IDA direct assay; IEA electronic annotation

Genes annotated directly (2):
- PYR4 (pyrimidin 4): involved in, IBA
- PYR6 (P-loop containing nucleoside triphosphate hydrolases superfamily protein): involved in, IDA PMID:9576794; IEA

Genes annotated directly: involved in, IEA (10):
AT3G18680, AT4G02120, AT2G34890, AT3G60180, AT4G25280, AT3G10030, AT3G54470, emb2742, AT1G30820, AT4G20320

Further genes annotated to more specific terms (23):
- DUT1 (DUTP-PYROPHOSPHATASE-LIKE 1)
- NDPK2 (nucleoside diphosphate kinase 2)
- UKL4 (uridine kinase-like 4)
- NDPK1 (nucleoside diphosphate kinase)
- ZEU1 (P-loop containing nucleoside triphosphate hydrolases superfamily protein)
- PYRD (pyrimidine d)
- AT4G23900 (Nucleoside diphosphate kinase family protein)
- PYRB (PYRIMIDINE B)
- AT4G23895 (Pleckstrin homology (PH) domain-containing protein)
- AT2G21550 (Bifunctional dihydrofolate reductase/thymidylate synthase)
- UKL5 (uridine kinase-like 5)
- AT1G17410 (Nucleoside diphosphate kinase family protein)
- CARA (carbamoyl phosphate synthetase A)
- TK1a (Thymidine kinase)
- UK/UPRT1 (uridine kinase/uracil phosphoribosyltransferase 1)
- UKL3 (uridine kinase-like 3)
- THY-2 (thymidylate synthase 2)
- THY-1 (thymidylate synthase 1)
- UPP (uracil phosphoribosyltransferase)
- UKL2 (uridine kinase-like 2)
- TK1b (Thymidine kinase)
- NDPK3 (nucleoside diphosphate kinase 3)
- AT3G60961 (P-loop containing nucleoside triphosphate hydrolases superfamily protein)

GO term: pyrimidine nucleotide biosynthetic process
The chemical reactions and pathways resulting in the formation of a pyrimidine nucleotide, a compound consisting of nucleoside (a pyrimidine base linked to a deoxyribose or ribose sugar) esterified with a phosphate group at either the 3' or 5'-hydroxyl group of the sugar.
Identifier: GO:0006221
Synonyms: pyrimidine nucleotide anabolism; pyrimidine nucleotide biosynthesis; pyrimidine nucleotide formation; pyrimidine nucleotide synthesis
Parent terms: is a pyrimidine nucleotide metabolic process; is a nucleotide biosynthetic process; is a pyrimidine-containing compound biosynthetic process
Child terms with annotated genes: pyrimidine ribonucleotide biosynthetic process (27); pyrimidine deoxyribonucleotide biosynthetic process (7); pyrimidine nucleotide salvage (8)
